Organism: Rattus norvegicus
Source: Gene Ontology annotations
Aspect: biological process
Evidence codes: IDA direct assay; IEA electronic annotation; ISO sequence orthology; ISS sequence or structural similarity

Genes annotated directly (5):
- Atp1b1 (ATPase Na+/K+ transporting subunit beta 1): involved in, IEA; ISO
- Kcne2 (potassium voltage-gated channel subfamily E regulatory subunit 2): involved in, IDA PMID:10219239; ISO
- Kcnip2 (potassium voltage-gated channel interacting protein 2): involved in, IEA; ISO
- Kcnq1 (potassium voltage-gated channel subfamily Q member 1): involved in, ISS; ISO
- Slc24a4 (solute carrier family 24 member 4): involved in, IEA; ISO

Genes annotated directly: involved in, ISO (7):
Kcne1, Atp1b3, Atp1b2, Kcnh2, Kcnd3, Atp1a1, Kcnd2

Further genes annotated to more specific terms (13):
Kcne4, Kcnn2, Kcnk16, Kcna5, Kcnj2, Kcnh6, Dlg1, Kcnj5, Kcnj8, Kcne5, Kcna1, Scn2b, Kcne3

GO term: membrane repolarization
The process in which ions are transported across a membrane such that the membrane potential changes in the repolarizing direction, toward the steady state potential. For example, the repolarization during an action potential is from a positive membrane potential towards a negative resting potential.
Identifier: GO:0086009
Parent terms: is a regulation of membrane potential
Child terms with annotated genes: membrane repolarization during action potential (18); cardiac muscle cell membrane repolarization (16)
